Set: regulation of neurological system process
Species: Homo sapiens
Database: Harmonizome dataset GO Biological Process Annotations 2015
Description: Any process that modulates the frequency, rate or extent of a neurophysiological process, an organ system process carried out by any of the organs or tissues of neurological system. (Gene Ontology, GO_0031644)
Link: http://amigo.geneontology.org/amigo/term/GO:0031644
Set type: biological process

Genes (52):
IL10, GRM1, AVP, HTR2C, MYRF, CCK, CARTPT, CALCA, ACP3, DICER1, MTMR2, OXT, PARD3, EIF2AK3, COMT, TENM4, KLK8, OPRM1, SLC9A1, TNR, WASF3, NPFF, HGF, CCL3, ADORA1,
AVPR1A, PTEN, OPRPN, SPX, HCRT, TNFRSF21, AGT, NPY2R, GLRA1, IL6, TAFA4, ADRA2C, IFNG, RNF10, ITGA2, FIG4, OPRD1, GRIN2D, KCNJ10, GRIN2A, EDNRB, MGLL, SCN11A, F2R, EDN1,
NCMAP, VIP
